# Alzheimer's disease 3

Organism: Danio rerio
Source: Alliance of Genome Resources disease annotations
Evidence codes: IC inferred by curator; IEA electronic annotation

An Alzheimer's disease that has material basis in mutation in the presenilin-1 gene (PSEN1) on chromosome 14q24.

Associated genes (5):
- apoea (apolipoprotein Ea): implicated via orthology, IEA based on APOE (Hsa)
- kif5c (kinesin family member 5C): marker via orthology, IEA based on KIF5C (Hsa)
- psen2 (presenilin 2): implicated via orthology, IEA based on Psn (Dme)
- apoeb (apolipoprotein Eb): implicated via orthology, IEA based on APOE (Hsa)
- psen1 (presenilin 1): implicated, IC (uaa9) PMID:31053140 | implicated via orthology, IEA based on PSEN1 (Hsa), Psen1 (Mmu), Psn (Dme)

Identifier: DOID:0110042
Synonyms: AD3; Alzheimer disease 3; Alzheimer disease 3, early-onset; Alzheimer disease familial 3; Alzheimer disease, familial, type 3; Alzheimer disease, type 3
Parent terms: is a autosomal dominant disease; is a Alzheimer's disease
